aspartic-type endopeptidase activity
Danio rerio, Gene Ontology annotations

Catalysis of the hydrolysis of internal, alpha-peptide bonds in a polypeptide chain by a mechanism in which a water molecule bound by the side chains of aspartic residues at the active center acts as a nucleophile.

Identifier: GO:0004190
Synonyms: aspartic endopeptidase activity
Parent terms: is a endopeptidase activity; is a aspartic-type peptidase activity
Child terms with annotated genes: aspartic endopeptidase activity, intramembrane cleaving (5)
Aspect: molecular function
Evidence codes: IBA biological aspect of ancestor; IEA electronic annotation; ISS sequence or structural similarity

Genes annotated directly (4):
- bace2 (beta-secretase 2): enables, IEA; IBA
- ank2b (ankyrin 2b, neuronal): enables, IEA
- ddi2 (DNA-damage inducible protein 2): enables, IEA; IBA; ISS PMID:27528193
- ahcy (adenosylhomocysteinase): enables, IEA

Further genes annotated to more specific terms (5):
- hm13 (histocompatibility (minor) 13)
- psen1 (presenilin 1)
- psen2 (presenilin 2)
- sppl2a (signal peptide peptidase like 2A)
- sppl2b (signal peptide peptidase like 2B)
